Organism: Mus musculus
Source: MSigDB 2026.2.Mm, GO biological process

Members (136):
- Etfbkmt (electron transfer flavoprotein beta subunit lysine methyltransferase)
- Mir1a-1 (microRNA 1a-1)
- Mst1 (macrophage stimulating 1 (hepatocyte growth factor-like))
- Kif12 (kinesin family member 12)
- Entpd1 (ectonucleoside triphosphate diphosphohydrolase 1)
- Hdac4 (histone deacetylase 4)
- Ins2 (insulin II)
- Ddit4 (DNA-damage-inducible transcript 4)
- Trim63 (tripartite motif-containing 63)
- Fgf15 (fibroblast growth factor 15)
- Stat3 (signal transducer and activator of transcription 3)
- Appl2 (adaptor protein, phosphotyrosine interaction, PH domain and leucine zipper containing 2)
- Atp2b4 (ATPase, Ca++ transporting, plasma membrane 4)
- Pid1 (phosphotyrosine interaction domain containing 1)
- Plek (pleckstrin)
- Prkaca (protein kinase, cAMP dependent, catalytic, alpha)
- Sik1 (salt inducible kinase 1)
- Dkkl1 (dickkopf-like 1)
- Prkg1 (protein kinase, cGMP-dependent, type I)
- Fmo2 (flavin containing monooxygenase 2)
- Mtch2 (mitochondrial carrier 2)
- Gck (glucokinase)
- Gls (glutaminase)
- Mup2 (major urinary protein 2)
- Ier3 (immediate early response 3)
- Acacb (acetyl-Coenzyme A carboxylase beta)
- Ceacam2 (CEA cell adhesion molecule 2)
- Ggcx (gamma-glutamyl carboxylase)
- Sirt1 (sirtuin 1)
- Bmp2 (bone morphogenetic protein 2)
- Adipoq (adiponectin, C1Q and collagen domain containing)
- Insig1 (insulin induced gene 1)
- Sox9 (SRY (sex determining region Y)-box 9)
- Ep300 (E1A binding protein p300)
- Dgat2 (diacylglycerol O-acyltransferase 2)
- Mup11 (major urinary protein 11)
- Il6 (interleukin 6)
- C1qtnf12 (C1q and tumor necrosis factor related 12)
- Cry1 (cryptochrome circadian regulator 1)
- Marchf6 (membrane associated ring-CH-type finger 6)
- Pgp (phosphoglycolate phosphatase)
- Parp1 (poly (ADP-ribose) polymerase family, member 1)
- Brca1 (breast cancer 1, early onset)
- Fancd2os (Fancd2 opposite strand)
- Apoe (apolipoprotein E)
- Apoc1 (apolipoprotein C-I)
- Ins1 (insulin I)
- Mup4 (major urinary protein 4)
- Tspo (translocator protein)
- Wnt4 (WNT family member 4)
- Chlsn (cholesin)
- Actn3 (actinin alpha 3)
- Dcaf5 (DDB1 and CUL4 associated factor 5)
- Sirt2 (sirtuin 2)
- Nfkb1 (nuclear factor of kappa light polypeptide gene enhancer in B cells 1, p105)
- Kat2b (K(lysine) acetyltransferase 2B)
- Insig2 (insulin induced gene 2)
- Akt1 (Akt serine/threonine kinase 1)
- C1qtnf3 (C1q and tumor necrosis factor related protein 3)
- Mup5 (major urinary protein 5)
- Pfkfb1 (6-phosphofructo-2-kinase/fructose-2,6-biphosphatase 1)
- Mtcl2 (microtubule crosslinking factor 2)
- Slc22a13 (solute carrier family 22 (organic cation transporter), member 13)
- Pgk1 (phosphoglycerate kinase 1)
- Prmt3 (protein arginine N-methyltransferase 3)
- Ceacam1 (CEA cell adhesion molecule 1)
- Ppargc1a (peroxisome proliferative activated receptor, gamma, coactivator 1 alpha)
- Xpc (xeroderma pigmentosum, complementation group C)
- Ch25h (cholesterol 25-hydroxylase)
- Slc25a12 (solute carrier family 25 (mitochondrial carrier, Aralar), member 12)
- Malrd1 (MAM and LDL receptor class A domain containing 1)
- Trib3 (tribbles pseudokinase 3)
- Aldob (aldolase B, fructose-bisphosphate)
- Atcay (ATCAY kinesin light chain interacting caytaxin)
- Fmo1 (flavin containing monooxygenase 1)
- Ppara (peroxisome proliferator activated receptor alpha)
- Pibf1 (progesterone immunomodulatory binding factor 1)
- Serpina12 (serine (or cysteine) peptidase inhibitor, clade A (alpha-1 antiproteinase, antitrypsin), member 12)
- Acmsd (amino carboxymuconate semialdehyde decarboxylase)
- Erfe (erythroferrone)
- Mir1a-2 (microRNA 1a-2)
- Acadvl (acyl-Coenzyme A dehydrogenase, very long chain)
- Fmo4 (flavin containing monooxygenase 4)
- Slc4a1 (solute carrier family 4 (anion exchanger), member 1)
- Sirt6 (sirtuin 6)
- Mfsd2a (MFSD2 lysolipid transporter A, lysophospholipid)
- Angptl4 (angiopoietin-like 4)
- Mup3 (major urinary protein 3)
- Ubr4 (ubiquitin protein ligase E3 component n-recognin 4)
- Rd3 (retinal degeneration 3)
- Slc27a4 (solute carrier family 27 (fatty acid transporter), member 4)
- Klhl25 (kelch-like 25)
- Wdtc1 (WD and tetratricopeptide repeats 1)
- Erlin2 (ER lipid raft associated 2)
- Prox1 (prospero homeobox 1)
- Sirt4 (sirtuin 4)
- Fis1 (fission, mitochondrial 1)
- Idi2 (isopentenyl-diphosphate delta isomerase 2)
- Isyna1 (myo-inositol 1-phosphate synthase A1)
- Ppp2ca (protein phosphatase 2 (formerly 2A), catalytic subunit, alpha isoform)
- Tcf7l2 (transcription factor 7 like 2, T cell specific, HMG box)
- Atp5if1 (ATP synthase inhibitory factor subunit 1)
- Erlin1 (ER lipid raft associated 1)
- Trp53 (transformation related protein 53)
- Apoc3 (apolipoprotein C-III)
- Mir199a-2 (microRNA 199a-2)
- Ncor1 (nuclear receptor co-repressor 1)
- Nupr1 (nuclear protein transcription regulator 1)
- Fbp1 (fructose bisphosphatase 1)
- Lepr (leptin receptor)
- Acadl (acyl-Coenzyme A dehydrogenase, long-chain)
- Clk2 (CDC-like kinase 2)
- Mir214 (microRNA 214)
- Obp2a (odorant binding protein 2A)
- Snai1 (snail family zinc finger 1)
- Cnr1 (cannabinoid receptor 1)
- Amdhd2 (amidohydrolase domain containing 2)
- Nr0b1 (nuclear receptor subfamily 0, group B, member 1)
- Usp7 (ubiquitin specific peptidase 7)
- Kat2a (K(lysine) acetyltransferase 2A)
- Mup1 (major urinary protein 1)
- Dkk3 (dickkopf WNT signaling pathway inhibitor 3)
- Rest (RE1-silencing transcription factor)
- Tigar (Trp53 induced glycolysis regulatory phosphatase)
- Hpca (hippocalcin)
- Cyp7a1 (cytochrome P450, family 7, subfamily a, polypeptide 1)
- Snai2 (snail family zinc finger 2)
- Git1 (GIT ArfGAP 1)
- Bmp5 (bone morphogenetic protein 5)
- Gfi1 (growth factor independent 1 transcription repressor)
- Plin5 (perilipin 5)
- Cop1 (COP1, E3 ubiquitin ligase)
- Cbfa2t3 (CBFA2/RUNX1 translocation partner 3)
- Oaz1 (ornithine decarboxylase antizyme 1)
- Flcn (folliculin)
- Myog (myogenin)

Gene set: GOBP_NEGATIVE_REGULATION_OF_SMALL_MOLECULE_METABOLIC_PROCESS
negative regulation of small molecule metabolic process
Exact source: GO:0062014
